diarrhea 13
Homo sapiens, GenCC gene-disease validity submissions

Identifier: MONDO:0957253

Genes (1):
- ACSL5 (acyl-CoA synthetase long chain family member 5): limited (unknown, Labcorp Genetics (formerly Invitae)) PMID:33191500; limited (autosomal recessive, PanelApp Australia) PMID:33191500; moderate (autosomal recessive, LiferaOmics) PMID:33106515 PMID:33191500
